Organism: Homo sapiens
Source: ChEA3, Enrichr query co-occurrence library
Content: the 300 genes that most often appear with the factor in gene lists submitted for enrichment analysis

Co-occurring genes (299):
BHLHE40, NCOA3, HHAT, DDOST, HOOK2, TRAF3, MELTF, EGR1, PXDN, LRIG1, MIB2, AURKB, PKN1, CTDSP2, PTP4A3, FOS, ITM2C, JUN, TINAGL1, KLHL21, ID3, JUNB, POLR1B, GADD45B, FANCA,
PDPK1, PRKCSH, DDIT4, HOOK1, DHRS3, CHD6, RGS2, RPS6KA1, BTG2, CCNL2, DMAP1, ZBTB17, CDKN1A, SGK1, PLPPR3, EPRS1, COLEC11, PRNP, DDR2, DUSP12, SH3BGRL3, PPP1R15A, VSIG2, MARCKSL1, DNPEP,
ISG15, AGRN, TXNIP, SLC27A3, CIRBP, ARID1A, ACAP3, MRPL41, SMIM29, MKNK2, GNPDA1, CELSR1, MEF2D, NEURL1, PHC2, MIIP, MAP7D1, ATF3, DGKZ, ATP13A2, RARA, TACC3, PIM3, IER2, POLR1G,
EFNA2, TNFRSF1B, KLF6, LAPTM5, RERE, MTHFR, ULK1, ZC3H12A, MRTFA, MYC, CACNA1A, PGAP3, CLSTN1, IRF7, MAPK8IP3, E2F2, COQ8A, ID2, PNPLA6, ATAD3A, GDF15, DVL1, NADK, NR5A1, THAP3,
PLEKHG5, GADD45A, PLEC, SNAPC4, EFHD2, TNFRSF25, LFNG, PGLS, ADM, MAFF, HYAL1, ZNF692, FEM1C, CROCC, SRMS, NISCH, TCIRG1, EPHA2, JUND, PRKCZ, MAP3K6, CORO1A, YJU2B, PIK3CD, RAP1GAP,
EGR2, PRXL2B, ACOT7, ARHGEF2, ATG16L2, SLC66A1, SPEN, ZFP36, MICAL1, BRD2, CXCR4, PLK3, PIGQ, BCL6, CDC20, SLC7A5, SLC75A1, ZMIZ2, E4F1, CD44, ITPKB, TXLNA, SOCS3, IVNS1ABP, PFKFB3,
LYPLA2, KLF4, MRPS12, TRIB1, NBEAL2, KDM5B, PIGU, DUSP5, CPNE1, SLC2A1, PLEKHO1, MUTYH, UBXN11, HSPB1, FOSB, CEBPB, HDAC1, PUSL1, MLF2, ASPSCR1, KLF2, FAM193B, NCOR2, NABP1, TNFRSF14,
TRIM11, MRPS7, TNFRSF12A, SLC9A1, SDF4, LIMD2, GADD45G, HECA, WRAP73, GC, FASN, KLF10, TAF1C, BAIAP2, NHERF1, ZBTB40, SYTL1, GALE, KMT2B, HNRNPU, MXD4, MIDN, ZFP36L1, SERPINB8, KIF1B,
FBF1, KDM1A, IRF2BP2, LTBP2, INF2, IRS2, PITRM1, AP1G2, RPS6KB2, MCM2, LRCH4, PANK4, ARID3B, MZF1, SPHK2, ARHGAP45, PGF, PDLIM7, TNK2, AURKAIP1, CRY2, UBR4, PNKP, ARRDC2, SIRT7,
ATP1B1, ZGPAT, NAPSA, NPHP4, SESN2, NUDC, ERRFI1, CPTP, FADS1, VEGFA, KDM6B, ENO1, SLC1A5, CSRNP1, ARID5B, RGL2, BRAT1, EHD1, CAMTA1, KCNAB2, DUSP6, SRCAP, ABCB1, KDM4B, FLNB,
LMO4, SREBF1, H1-2, CXXC5, ECE1, IER5, AHDC1, TMEM222, PEX10, FCGRT, MAST3, CITED2, TOB1, CXXC1, EPB41, ATP2B4, FOSL2, PTOV1, IRF3, TPRG1L, ENKD1, FASTK, TARDBP, ADD3, NPPC,
ARHGEF10L, PRDM2, PGD, TRIM28, ETF1, TSSC4, DDIT3, ZMIZ1, SMAD7, SIPA1, AHNAK, UCP2, RNF19B, YPEL3, PKM, NR4A1, BCL3, ARID3A, POU2F1, NR1H3, PEX14, RPL11, TMEM201, PHF13

Transcription factor: ZBTB48 (zinc finger and BTB domain containing 48)
